# abortion, habitual

Organism: Homo sapiens
Source: Harmonizome dataset GAD Gene-Disease Associations
Set type: disease
Association: gene-disease associations curated from genetic association studies
Measurement: genetic association by data aggregation from genome-wide association and other genetic association studies

Genes (33):
- PROK1 (prokineticin 1)
- HLA-DRB1 (major histocompatibility complex, class II, DR beta 1)
- ACE (angiotensin I converting enzyme)
- CPB2 (carboxypeptidase B2)
- MTHFR (methylenetetrahydrofolate reductase)
- TP53 (tumor protein p53)
- F5 (coagulation factor V)
- F2 (coagulation factor II, thrombin)
- IL12A (interleukin 12A)
- IL6 (interleukin 6)
- TGFB1 (transforming growth factor beta 1)
- GSTM1 (glutathione S-transferase mu 1)
- HLA-G (major histocompatibility complex, class I, G)
- PGR (progesterone receptor)
- IL1RN (interleukin 1 receptor antagonist)
- IL1B (interleukin 1 beta)
- CYP1A1 (cytochrome P450 family 1 subfamily A member 1)
- IL18 (interleukin 18)
- ESR2 (estrogen receptor 2)
- ESR1 (estrogen receptor 1)
- LTA (lymphotoxin alpha)
- IL10 (interleukin 10)
- CD46 (CD46 molecule)
- GSTT1 (glutathione S-transferase theta 1)
- NOS3 (nitric oxide synthase 3)
- PROKR2 (prokineticin receptor 2)
- MTHFD1 (methylenetetrahydrofolate dehydrogenase, cyclohydrolase and formyltetrahydrofolate synthetase 1)
- SERPINE1 (serpin family E member 1)
- IL4 (interleukin 4)
- TNF (tumor necrosis factor)
- MBL2 (mannose binding lectin 2)
- PROKR1 (prokineticin receptor 1)
- PROZ (protein Z, vitamin K dependent plasma glycoprotein)
